Compound: ITRACONAZOLE
Species: Homo sapiens
Database: DGIdb

Targets (11):
- CYP3A4 (cytochrome P450 family 3 subfamily A member 4): PharmGKB
- ABCB1 (ATP binding cassette subfamily B member 1): NCI, PharmGKB
- NQO1 (NAD(P)H quinone dehydrogenase 1): NCI
- KDR (kinase insert domain receptor): DTC
- IL2 (interleukin 2): NCI
- ABCG2 (ATP binding cassette subfamily G member 2 (JR blood group)): NCI
- HSP90AA1 (heat shock protein 90 alpha family class A member 1): DTC
- CYP3A5 (cytochrome P450 family 3 subfamily A member 5): PharmGKB
- MAPT (microtubule associated protein tau): DTC
- AVPR2 (arginine vasopressin receptor 2): DTC
- HMGB1 (high mobility group box 1): NCI
